Tissue-resident macrophage, Brain
Mus musculus, CellMarker 2.0

Cell Ontology: CL:0000864
Papers: Single-cell profiling identifies myeloid cell subsets with distinct fates during neuroinflammation. Science (New York, N.Y.) 2019 (PMID 30679343)
Tissue: Brain
Condition: normal

Marker genes (1):
- Fcrl2 (Fc receptor like 2): experiment (PMID 30679343)
